Organism: Schizosaccharomyces pombe
Source: Gene Ontology annotations
Aspect: biological process
Evidence codes: IBA biological aspect of ancestor; IEA electronic annotation; IGI genetic interaction; IMP mutant phenotype; TAS traceable author statement

Genes annotated directly (8):
- mms2 (ubiquitin-conjugating enzyme Mms2): involved in, IMP PMID:12531016; IGI with ubc13 PMID:16641370; IGI with rad8 PMID:16641370; IGI with rhp18 PMID:16641370; 2 more
- mus81 (Holliday junction resolvase subunit Mus81): involved in, TAS PMID:14993467
- pcn1 (DNA polymerase delta processivity factor): involved in, IGI with rad8 PMID:16641370; IGI with rhp18 PMID:16641370; IGI with mms2 PMID:16641370
- rhp18 (postreplication repair E3 ubiquitin-protein ligase): involved in, IMP PMID:11523791; IEA; IBA
- rqh1 (RecQ type DNA helicase Rqh1): involved in, IMP PMID:12724426
- srs2 (UvrD subfamily ATP-dependent DNA helicase): involved in, IGI with mus81 PMID:14993467
- top3 (DNA topoisomerase III): involved in, IGI with rqh1 PMID:12724426
- ubc13 (ubiquitin-conjugating enzyme Ubc13): involved in, IMP PMID:12531016; IBA

Further genes annotated to more specific terms (9):
dpb2, eso1, kpa1, pol4, rad8, rev1, rev3, rev7, wss1

GO term: DNA damage tolerance
A process that promotes the bypass of single-stranded DNA lesions encountered by DNA polymerases during DNA replication, thereby preventing replication fork stalling and allowing completion of DNA replication without removing the damage.
Identifier: GO:0006301
Synonyms: postreplication DNA repair; postreplication repair
Parent terms: is a DNA metabolic process; is a DNA damage response; part of DNA replication
Child terms with annotated genes: translesion synthesis (10); error-free postreplication DNA repair (1)
